Organism: Mus musculus
Source: miEAA, miRWalk GO mature

microRNAs (3):
- mmu-miR-155-5p
- mmu-miR-301b-3p
- mmu-miR-362-5p

microRNA set: GO0048261 negative regulation of receptor mediated endocytosis
